# GO0000976 transcription regulatory region sequence specific dna binding

Organism: Homo sapiens
Source: miEAA, miRWalk GO mature

microRNAs (58):
- hsa-miR-19b-3p
- hsa-miR-320a-3p
- hsa-miR-769-3p
- hsa-miR-331-3p
- hsa-miR-129-2-3p
- hsa-miR-128-3p
- hsa-miR-181a-5p
- hsa-miR-324-3p
- hsa-miR-221-3p
- hsa-miR-196a-5p
- hsa-miR-1260b
- hsa-miR-146a-5p
- hsa-miR-196b-5p
- hsa-miR-132-3p
- hsa-miR-181d-5p
- hsa-miR-215-5p
- hsa-miR-193b-3p
- hsa-miR-210-3p
- hsa-miR-9-5p
- hsa-miR-21-5p
- hsa-miR-148b-3p
- hsa-miR-26b-5p
- hsa-miR-769-5p
- hsa-miR-335-5p
- hsa-miR-200a-3p
- hsa-miR-192-5p
- hsa-miR-146b-5p
- hsa-miR-155-5p
- hsa-miR-1226-3p
- hsa-miR-130b-3p
- hsa-miR-181c-5p
- hsa-miR-1296-5p
- hsa-miR-98-5p
- hsa-miR-1-3p
- hsa-miR-103a-3p
- hsa-miR-16-5p
- hsa-miR-15a-5p
- hsa-miR-26a-5p
- hsa-miR-191-5p
- hsa-miR-129-5p
- hsa-miR-34a-5p
- hsa-miR-30b-5p
- hsa-miR-181b-5p
- hsa-let-7a-5p
- hsa-miR-148a-3p
- hsa-miR-204-5p
- hsa-miR-30c-5p
- hsa-miR-92a-3p
- hsa-miR-484
- hsa-miR-138-5p
- hsa-miR-423-5p
- hsa-miR-17-5p
- hsa-miR-141-3p
- hsa-miR-183-5p
- hsa-miR-339-5p
- hsa-miR-124-3p
- hsa-miR-340-5p
- hsa-miR-151a-5p
